Organism: Rattus norvegicus
Source: Gene Ontology annotations
Aspect: molecular function
Evidence codes: IBA biological aspect of ancestor; IEA electronic annotation; ISO sequence orthology

Genes annotated directly (1):
- Siae (sialic acid acetylesterase): enables, IEA; IBA; ISO

GO term: sialate O-acetylesterase activity
Catalysis of the reaction: N-acetyl-O-acetylneuraminate (free or glycosidically bound) + H2O = N-acetylneuraminate + acetate.
Identifier: GO:0001681
Parent terms: is a acetylesterase activity
Child terms with annotated genes: sialate 9-O-acetylesterase activity (1)
